Factor: Cbfb (core binding factor beta)
Species: Mus musculus
Database: ChIP-Atlas target genes
Method: ChIP-seq peaks within 1 kb of the transcription start site, averaged over public experiments; at most 1,000 genes are listed

Genes ranked by mean peak score (1000):
Msh6, Kdm5a, Fam53a, Gtf2a2, Scrib, Sspn, Rapgef6, Frg1, AI467606, Zfp13, Adnp, Tm9sf4, Gspt1, Brpf1, Odad1, Slc35a1, Copg1, Ptpn22, Isca1, Ubc, Sirt6, Ankrd24, Tsc22d2, Ube2f, Polg,
Rasa1, Gabpb1, Retreg2, Cnppd1, Mtres1, Prpf18, Cltc, Sfr1, Clptm1, Calm2, Eif3g, Atr, 1700065D16Rik, Sypl1, Cenpw, Dhx16, Rwdd1, Slc2a3, Scaf8, Egr2, Polr2j, Runx3, Arpc3, Gclm, Med7,
Orc5, Nfkb2, Fhit, Card6, Lamtor5, Zfp1, Camsap2, Erich1, Slc39a13, Naa25, Kri1, Get4, Chd8, Csnk1g2, Ncbp3, Ssh2, Dhrs11, Otud6b, Setx, Lat, Lysmd3, Pikfyve, Idh1, Tut7, Manf,
Nop2, Asmt, Prkag1, Stat1, Dock10, Limd2, Calu, Hemgn, Pcx, Nme1, Tmem229b, Sphk2, Rpl18, Gpn2, Pcnp, Eif4a1, Snrnp70, Grap2, Arid5a, Harbi1, Atg13, Calm3, Lnpep, Kdm3a, Slc25a4,
Rpl22, Rps12, Arhgap30, Yipf2, Timm29, Xtbd1, Limk2, Sema4d, Iqgap2, Atp6v0a1, Usp33, Ift46, Mief2, Prdm4, Mterf1a, Tnrc6b, Sf3a2, Plekhj1, Zfp408, B4galt1, Cox5a, Wdr13, Rbx1, Arl6ip5, Aldh3a2,
Klhl18, Kif9, Zfp512, Tes, Mex3b, Sde2, Faf2, Magoh, Sertad3, Ddx21, Creld2, Alg12, Tnfaip8l2, Aspscr1, Rabl6, Mterf1b, Mtmr14, Notch2, Rasgrp2, Cep152, Wdr5, Ublcp1, Hnrnpa0, Itgb3bp, Efcab7,
Flii, Itk, Ccnt1, Alkbh3, Klhl21, Dnajc11, Srd5a1, Nsun2, Usp36, Dap3, Cstf2t, Bard1, Nfxl1, Mtmr4, Pet117, Kat14, Ddx5, Cep95, Kmt2a, Pcmt1, Lats1, Trap1, Tm2d3, Nudt1, Dnajc10,
Ptcd2, Mrps27, Zc3h6, Shld1, Utp3, Slc22a8, Seh1l, Odf2l, Ints10, Utp14b, C9orf72, Acsl3, Hjurp, A730008H23Rik, Gars1, Bod1l, Clptm1l, Adipor1, Nfe2, Tmem65, Ppp3r1, Prpf40a, Arl6ip6, Cenpu, Dhrs7b,
Brf2, Rbm25, M6pr, Sharpin, Maf1, Rfx3, Parl, Brd7, Nsun4, Esyt2, AW549877, Isy1, Pmpca, Entr1, Mmaa, Slc33a1, Zfp41, Pkm, Cdk5rap2, Cdc34, Mtf2, Pramel12, Cep350, Acss2, Zfp623,
Irf9, Atp6v0a2, Calm1, Cfap20, Szt2, Med8, Zfp963, Triap1, Gatc, C2cd2, Pgls, Mdm2, Def6, Proser1, Nhlrc3, Amz2, Garre1, Eapp, Rgs14, Ly96, Tmem203, Ndor1, Dmac1, Arl6ip1, Rangap1,
Gpn3, Fam216a, Ndufs7, Entpd5, Bbof1, Lin54, Abhd1, Tsc22d4, Actr3, Zfp142, Bcs1l, Usf1, Arpc2, Itgb1bp1, Cpsf3, Sfxn5, Nuf2, Kctd5, Nus1, Hinfp, Kdm5c, Birc2, Sec24b, Psma6, Nsmce1,
Mtpap, Pex3, Adat2, Ldlrad4, Mob4, Tspyl4, Rpl37, Zfp148, Thoc1, Exd2, Pou2f2, Flt3l, Epg5, Telo2, Snrnp200, 1810024B03Rik, Kptn, Atg7, Art2b, Ift57, Qtman, Arnt, Rab8a, Psmd7, Ark2n,
Lmbr1l, Uchl5, Ro60, Erlin2, Ppp1r11, Ubox5, Fastkd5, Zfp870, Unk, Fam161b, Coq6, Arih2, Pcyt1a, Pcbp2, Ist1, Tjp3, Morc3, Ints15, Gorasp2, Inpp5k, Ost4, Rpl27, Dhx8, Oasl1, Tatdn2,
Drc8, Exosc4, Rhot1, Tmf1, Vps26c, Atg5, Tnrc6a, Pradc1, Cct7, Hsd11b1, Batf, Runx1, Ciao2b, Eya2, Atf4, Polm, Ccm2, E4f1, Atg16l1, Diaph1, Pigv, Prkch, Zfp91, Lpxn, Slc25a23,
Septin2, Hdlbp, Stk32c, Lrrc27, Vcf1, Mtnap1, Tmed2, Csde1, Zbtb9, Aurkaip1, Tm9sf1, Mei4, Pigw, Myo19, Setd5, Raf1, Tti1, Rprd1b, Mrpl52, Creb1, Tspan32, Lsm5, Fitm2, Nfat5, Armc7,
Xxylt1, Tha1, Nedd9, Crem, Nub1, Snd1, Rwdd3, Ppp1r2, Ywhab, Ect2, Fam3c, Hspa4l, Ski, Srcap, Zfand5, Tcp1, Mrpl18, Cd160, Med4, Snx17, Eif2b4, Fth1, Rbsn, Sfswap, Fra10ac1,
Zgrf1, Polr2g, Larp7, Xpo6, Hmgcs2, Tmem258, Fen1, Slc25a32, Dcaf13, Supt6, Sdf2, Snrpe, Suclg1, Snrnp35, Acap1, F2r, Casp2, Hat1, Kansl3, Rnf182, Pyroxd1, Ndufb7, Rmnd1, Dcph1, Rbbp5,
Hspe1, Hspd1, Tex2, Srp68, Prkd2, Selenof, Hs2st1, Ly9, Mapkbp1, Adprs, Rock1, Commd2, Ssbp1, Surf6, Tmem123, Rpl3, Rcor1, Taco1, Tent4a, Vamp8, Pmpcb, Sh3gl1, Pigt, Tnfaip1, Ift20,
Stk25, Mgrn1, Exoc5, Ap5m1, Epc1, Fam76b, Cep57, Gpd2, Usp2, Ctps1, Ttc5, Gmeb2, Zmym4, Rexo5, Eri2, Zcwpw2, Azi2, Zfat, Timm13, Gxylt1, Tmem161b, Kcnn4, Zfp398, Myl6b, Dynlt1b,
Hspa4, Tmem129, Tacc3, Nceh1, Skp1, Prdx6, Spty2d1, Atad2, Myo18a, Wdr89, Bcl7c, Pxylp1, Ccdc88a, Pik3r2, Osbpl8, Samm50, Prr13, Atf7ip, Lsm14a, Nudcd3, Krr1, Sec23b, Zfp821, Zc3h7a, Ikbip,
Apaf1, Rbm6, Atp2a3, Rps3a1, Cmpk2, Clpx, Mpp7, Znhit3, Smad4, Tmem167b, Mgat1, BC147527, Ppat, Paics, Ddx55, Wdr41, Taf10, Kbtbd3, Aasdhppt, Cmss1, Ascc3, Nup54, Prpf3, Topbp1, Kbtbd7,
Arfgap2, Lrrc61, Phospho1, Supt7l, Slc4a1ap, Pgp, Mphosph10, Mcee, Pglyrp2, Polq, Pan2, Sec61a1, Pole3, 4933430I17Rik, Srsf3, Iqgap3, Prkaca, Mad2l1bp, Slx1b, Bola2, Nsfl1c, Mrps30, Srrm2, Txnl4b, Dhx38,
Gatad2b, Tex14, Gm7244, Entpd7, Jrk, Hnrnpf, Stard9, Sap30bp, Recql5, Rdm1, Tut4, Serp1, Eif2a, Eprs1, Med6, Hectd1, Uspl1, Poln, Haus3, Cd101, Ptk2, Rps14, Tox, Chic2, Ccp110,
Colgalt1, Dync1li2, Sf3b2, Rps29, Rpl10a, Cnot4, Mrpl17, Atp8b4, Nktr, Yif1b, Gpatch2l, Por, Ndufb5, Mrpl47, Usp12, Akt2, Pwwp3a, Lsm14b, Clns1a, Pygo2, Rrp8, Ilk, H4c8, Zfp607b, Ddx20,
Trdmt1, Mis12, Derl2, Mnt, Senp1, Pfkm, Pigx, Cep19, Rffl, Ppm1g, Atg4c, Mis18bp1, Lrig2, Calr, Sugct, Mplkip, Phip, Zfp933, Tsfm, Birc5, Trmt2a, Ranbp1, Grcc10, Cep72, Smarcd1,
Glcci1, Marchf3, Zfp868, Wwox, Tmem59, Tceanc2, Gosr2, Dclre1c, Ift81, Tbck, Aimp1, Snx27, Necab3, Rnf157, Wdr25, Wars1, Arhgap45, Pgap2, Nup98, Rnf44, D8Ertd738e, Ube2j2, Csgalnact2, Cstf2, Ccdc97,
Kif2c, Zfp74, Osbpl2, Dlat, Hcfc1, Api5, Incenp, Dus1l, Tmem39b, Med18, Nfkbiz, Micos13, Mrps7, Gga3, Cog3, Gmfb, Vdac2, Armh3, Clasp1, Ddx41, Kti12, Chmp4b, Mmadhc, Plec, Alkbh7,
Eif1ad, Banf1, S100a3, Kbtbd2, Fam20b, Eif2s1, Atp6v1d, Rchy1, Bin2, Npat, Mospd3, Atm, Ubald2, Zfp688, Commd1, Srp54c, Srp54b, Prkab2, Bmp2k, Dguok, Snx3, Pcna, Lrif1, Gmds, Eloc,
Gadd45b, Rab33b, Cdk12, Wars2, Nt5c3, Arid1b, Rnf7, Rassf5, Tsc1, Ptprcap, Ndufab1, Khdc4, Htra2, Etfrf1, Dnai7, Strn, Sec22b, Cst7, Mrpl45, Elk4, Pja2, Far1, Smarcal1, Ppa2, Tinf2,
Pold1, Usp20, BC005624, Ndc80, Znhit1, Plod3, Dcaf10, Cox7a2, Mob3a, Cdk17, Ap1s2, Ints3, Supt20, Fignl1, Dctn4, Dync1i2, Xpo1, H2az2, Dars2, Asb7, Tmem60, Phtf2, Psmb2, Pik3cd, Wdr47,
Zfp36l1, Gle1, Cyren, Srek1ip1, Cwc27, Pwp2, Vars1, D17H6S56E-5, Prkab1, Spns2, Esco1, Akap13, Med16, Lrrc59, Acyp1, Mdp1, Rbm12b2, Coq10a, Sdad1, Rhbdd2, Tram1, Rptor, Parp6, Crnkl1, Cfap61,
Sltm, Pim3, Chmp7, Stxbp3, Clic4, Zfp654, Cggbp1, Trappc5, Zfp385a, Tnpo3, Tigit, Maz, Arf2, Galc, Birc3, Wdr36, Chpf2, Adgrg1, Mms22l, Ift56, Gbp4, Phf12, Tssc4, Tpp2, 9430015G10Rik,
Klhdc8b, Ccdc71, Rbm12b1, Trmt112, Prdx5, Tpm1, Ddhd2, Ythdf2, Dph6, Poli, Urad, Ddost, Top2b, Vps51, Ppp1r15b, Pde4a, Tnrc6c, Setdb2, Gm45935, Cab39l, Smpd1, Skil, Tbxa2r, Gnb2, Foxk1,
Slc27a1, Sar1b, Papln, Mettl25, Ccdc59, Vta1, Fancc, Skic2, Nelfe, Gm826, Nt5dc3, Ap1ar, Nsg2, Rnf115, Polr3c, Phb1, Arih1, Mageb3, Ctdspl2, Myo9b, Haus8, Evl, Gtf2e2, Txk, Trappc10,
Trpv2, Erln, Rnaset2b, Ing3, Glt28d2, Nip7, Luc7l, Cog8, Vopp1, Dynlt2a2, Dynlt2a3, Snapc2, Kansl1l, Degs2, Fermt3, Cks2, Lemd2, Ccdc85c, C330018D20Rik, Cd276, Spmip4, Srr, Smg6, Pcgf5, Rsbn1,
Pdss2, Tmem134, Lpar5, Aip, Scrn3, Cirsr, Gbe1, Slbp, Gnpat, Fsaf1, Add1, Dmac2, Rab6a, Spg7, Nudt9, Kctd9, Cdca2, Rad1, Brix1, Rab30, Golga7, Cipc, Tigd5, Eef1d, Fhip1b,
Zap70, Pgam5, Kat7, Epb41, Slain2, Eif3f, Txlnb, Spen, Adgre5, Rae1, Pde8a, Thg1l, Icos, Dynll1, Casp8ap2, Tcf3, Cmah, Trp53rkb, Polr3b, Zswim3, Acot8, Fam219a, Dnai1, Avl9, Sf3a3,
Ube2i, Nedd4, Ap1g1, Hap1, Prrg4, Ifngr2, Zfp513, Wdfy2, Rad51ap1, Ferry3, Slc26a11, Sgsh, Kifc2, Cyhr1, Kpnb1, Shisa5, Prmt2ip, Snrpc, Abcd4, Cox20, Kras, Irag2, Cep43, Xrcc4, Tmem167,
Ccr7, Ccar2, Phf5a, Aco2, Nat10, Cutc, Cox15, Fn3k, Pold3, Crebzf, Xpc, Lsm3, Adcy9, Thap12, Ptpn1, Zfp729a, Rbm39, Cyb5a, Ssna1, Anapc2, Sh3glb1, Sec31a, Dtymk, Ccnh, Shld2,
Glud1, Atxn2l, Rnf216, Ranbp6, Pde4b, Gatb, Zkscan8, Ap4e1, Dusp11, Oga, Ptcd1, Cpsf4, Ccdc124, Dnaaf10, Pno1, Cdc50a, Garin5a, Emc10, Palb2, Dctn5, Ube2e3, Atg101, Ywhag, Gga1, Ercc1
